Organism: Homo sapiens
Source: Harmonizome dataset PFOCR Pathway Figure Associations 2023
Set type: pathway

Genes (8):
CD40 IL27 CD14 TLR9 TLR4 LBP TRAF6 MYD88

Set: PMC2490815__F3
Regulation of NFKB pathway by PPAR agonists in CNS diseases (Pathway Figure Optical Character Recognition, )
Study: PMC2490815
Link: https://pfocr.wikipathways.org/figures/PMC2490815__F3.html
